Organism: Homo sapiens
Source: miEAA, NPInter mature

microRNAs (4):
- hsa-miR-134-5p
- hsa-miR-296-3p
- hsa-miR-3118
- hsa-miR-330-3p

microRNA set: NONHSAG000844
